microRNA set: calcium ion export across plasma membrane (GO:1990034)
Species: Mus musculus
Database: miEAA, GO Annotations indirect mature

microRNAs (45):
mmu-let-7b-5p mmu-miR-122-5p mmu-miR-124-3p mmu-miR-1264-3p mmu-miR-1306-5p mmu-miR-212-5p mmu-miR-223-3p mmu-miR-290a-5p mmu-miR-292a-5p mmu-miR-297b-3p mmu-miR-3074-5p mmu-miR-3078-5p mmu-miR-3087-3p mmu-miR-3097-5p mmu-miR-3110-5p mmu-miR-329-3p mmu-miR-3470a mmu-miR-362-3p mmu-miR-384-3p mmu-miR-3967 mmu-miR-466a-3p mmu-miR-466b-3p mmu-miR-466c-3p mmu-miR-466d-3p mmu-miR-466d-5p
mmu-miR-466e-3p mmu-miR-466f-3p mmu-miR-466i-5p mmu-miR-466k mmu-miR-466l-5p mmu-miR-466p-3p mmu-miR-466q mmu-miR-467f mmu-miR-467g mmu-miR-5121 mmu-miR-5125 mmu-miR-669c-3p mmu-miR-686 mmu-miR-691 mmu-miR-694 mmu-miR-742-3p mmu-miR-8103 mmu-miR-875-3p mmu-miR-883a-5p mmu-miR-9-5p
